# autosomal recessive sideroblastic anemia

Organism: Homo sapiens
Source: GenCC gene-disease validity submissions

Genes (2):
- HSPA9 (heat shock protein family A (Hsp70) member 9): supportive (autosomal recessive, Orphanet) PMID:26491070
- SLC25A38 (solute carrier family 25 member 38): supportive (autosomal recessive, Orphanet) PMID:19412178

Identifier: MONDO:0016828
